Organism: Homo sapiens
Source: miEAA, miRTarBase mature

microRNAs (29):
hsa-let-7b-5p, hsa-miR-181a-2-3p, hsa-miR-181a-5p, hsa-miR-181b-5p, hsa-miR-181c-5p, hsa-miR-181d-5p, hsa-miR-2681-5p, hsa-miR-3622a-3p, hsa-miR-3622b-3p, hsa-miR-377-5p, hsa-miR-383-5p, hsa-miR-4262, hsa-miR-455-3p, hsa-miR-4682, hsa-miR-4777-5p, hsa-miR-518d-5p, hsa-miR-518e-5p, hsa-miR-518f-5p, hsa-miR-519a-5p, hsa-miR-519b-5p, hsa-miR-519c-5p, hsa-miR-520c-5p, hsa-miR-522-5p, hsa-miR-523-5p, hsa-miR-526a-5p,
hsa-miR-5694, hsa-miR-6086, hsa-miR-6516-5p, hsa-miR-6765-3p

microRNA set: GTPBP3
